Sp8
Mus musculus, miEAA, miRTarBase mature

microRNAs (2):
- mmu-miR-124-3p
- mmu-miR-24-3p
